Organism: Homo sapiens
Source: miEAA, GO Annotations indirect mature

microRNAs (18):
hsa-let-7a-5p, hsa-let-7b-5p, hsa-miR-122-5p, hsa-miR-216a-5p, hsa-miR-221-3p, hsa-miR-26b-5p, hsa-miR-30c-5p, hsa-miR-3133, hsa-miR-320a-3p, hsa-miR-34b-3p, hsa-miR-377-3p, hsa-miR-423-5p, hsa-miR-4744, hsa-miR-520d-5p, hsa-miR-524-5p, hsa-miR-548c-3p, hsa-miR-7-5p, hsa-miR-98-5p

microRNA set: negative regulation of cell proliferation involved in contact inhibition (GO:0060244)
